Transcription factor: ZNF830 (zinc finger protein 830)
Species: Homo sapiens
Database: ChEA3 tissue library, endocrine glands
Content: genes co-expressed with the factor in samples of this tissue

Co-expressed genes (300):
RASL11A, EIF1P3, RPS27P25, BORA, RP11-631M6.2, RPL36AP40, SUPT4H1, GPN3, ATP5MC1P7, TAF9B, RPL21P44, LAMTOR3, CTD-2521M24.13, RPL7P10, CALM2P3, RP11-299L17.1, TBX19, PATL2, LSM12P1, RP11-545M17.3, ZNF12, AP000797.2, TASL, PRSS40A, HPRT1,
ZCCHC8, AC069154.4, DNAJB7, ZRSR2P1, MTND1P11, CEACAM4, IKZF5, NDUFAF4, STX7, GPBAR1, GSTP1P1, LINC00265-2P, RP11-754I20.3, MRPL32, PPIAP33, PPAT, PRTFDC1, MED4, TVP23B, HPGDS, C1QL3, MIIP, RP11-278C7.1, SKP1P1, GPHRA,
KCNE1, TKTL1, NPM1P17, AC074141.1, RP1-121G13.3, BRPF1, MIA-RAB4B, OXT, OIP5, ATAD1, GS1-124K5.12, UBE2V2P2, LGALS9B, SYF2P2, GABRA6, GPR84, CASP7, CD200R1, RP11-157G21.2, HSPE1P27, RBMXL2, ATP5MGP2, AC015688.3, DRAM2, ZDHHC11,
FGL1, RP11-501C14.7, WDR45BP1, DCLRE1CP1, NACA2, RP11-466C23.5, ECT2L, GLULP3, MTND6P7, AC027612.3, SPATA1, CTA-246H3.11, RP11-467H10.1, CXCR2P1, ZNF479, RP11-439E19.6, CEACAM21, PHB1P19, TMEM126A, RPS6P22, CCDC59, RPS26P54, AP000361.2, RHOXF1, RP11-241F15.1,
LILRA2, CTD-2370N5.3, RP11-136I14.3, FANCL, RP5-1009N12.1, RPL17P43, TCAIM, SIGLEC9, ADGRE4P, SIGLEC29P, CRYBB1, NCK1, WBP1LP7, UBTFL8, AC005017.2, CD200R1L, SIGLEC14, GAB4, RAB40AL, AZU1, LAP3P2, PGK2, HESX1, CFAP20, TMIGD3,
RP11-480N24.4, PRELID3BP3, CYP2T1P, OFCC1, KRTAP4-11, PIP5K1P2, RPL7L1P9, RP11-364P2.2, RP11-814E24.3, SPIC, EIF4EBP3, SEPTIN7P5, PP2D1, HMGN2P3, PMS2P1, RP4-717M23.2, KRT8P25, POLR1H, GIMAP1, RPL32P28, RP3-467N11.2, SIGLEC12, SNRPC, RP11-139K1.2, CTA-313A17.3,
GNGT2, LILRB5, VIM2P, RANP5, CCSAP, PBLD, RP11-82O19.2, BANF1P4, HNMT, DYNLT2, AC005682.6, FAM220A, KRT8P41, GLRA2, RPL31P33, PPIAP32, PROZ, PDK3, RP11-819M15.2, HMOX1, FAM220CP, CTC-281F24.2, ORMDL2, RP11-1195F20.7, GDF5,
POU5F1B, RP11-466F5.9, CIR1P2, RNFT1P3, RP4-595K12.2, HMGB3P23, RPS15AP16, AGBL4, RPL18AP8, PARL, PLA2G5, SNRPCP4, MROH9, CTD-2022H16.3, PPATP1, RP11-460G11.2, CTD-2311A18.1, SNHG28, RPL31P12, RPL7P48, ETV7, C8orf44-SGK3, RPS3AP4, RPS2P48, UBE2Q2P6,
EFHB, HOXA1, MAEA, EMBP1, FEZ1, C22orf42, DOK2, CENPO, RPL23AP96, TIMM23, ZNF497, AC092642.1, HMG20A, MT1B, CTNNA3, PWP2, PRSS46P, NBPF2P, VN1R71P, RNF138, RPL31P49, GLULP4, RPL7P15, ALG5, FMO4,
RP11-260N14.1, ABCA11P, UBE2Q1, SPRR2F, OR10AE1P, RP11-458I7.1, FOLR2, CTD-2014N11.1, FCGR3A, TMEM14DP, RP11-2J18.1, RP11-755J8.1, FOXR1, WBP4, ZNF962P, BTN2A3P, RP11-40B20.1, UGT2B15, YARS2, EBI3, RP4-814D15.2, ARPC3P2, RPL9P25, SUB1P3, SRP54,
HK3, VILL, KRT8P48, ACKR4, NTAN1P2, HNRNPA1P31, RP11-175P19.2, RPL7P33, RPS15AP38, LTN1, RP11-671E7.1, CH17-13I23.3, PPP6C, SETDB1, STAG3L1, EIF1B, NPL, AC072061.2, RPL23AP80, CTD-2265D6.2, RP11-321N4.5, RP11-133K1.1, OR2AF1P, RPL7AP58, RPSAP2,
BBS10, FAM220BP, RP11-476M19.1, CCDC81, IRF8, HSPA8P9, BIN3, HSPA8P16, AL031601.4, TRMT10A, P2RY10BP, POU3F2, SNX19P1, RP11-757H14.2, POLR2F, CTD-2139B15.1, RP11-444J21.2, RP11-534I8.1, EEF1A1P33, RAET1K, NECAP2, RP3-497J21.1, RPS15AP10, RPL7P27, TMEM69
